Pathway: Azathioprine Action Pathway
Species: Homo sapiens
Database: SMPDB, Enrichment Map gene sets
Identifier: SMP0000427

Genes (47):
AK1, APRT, RRM2, PPAT, ADSS2, DGUOK, IMPDH1, PFAS, GART, ENTPD5, AOX1, ABCC4, NME6, GUCY1A2, ENTPD8, ITPA, XDH, NUDT2, ATAD1, SLC29A1, ADA, PRPS1L1, GMPS, GDA, GMPR,
ABCC5, SLC28A3, GUK1, ATIC, ADSL, TXN, NT5C2, ADK, PAICS, AMPD1, PNP, GUCY1B1, HPRT1, RRM1, SLC29A2, TPMT, SLC28A2, PDE4D, RAC1, ADCY2, PDE10A, NUDT5
